Compound: PD138381
Species: Homo sapiens
Database: Probes & Drugs

Targets (4):
- CTSS (cathepsin S): biochemical pActivity 6.21
- CTSB (cathepsin B): biochemical pActivity 4.43
- CTSK (cathepsin K): biochemical pActivity 5.39
- CTSL (cathepsin L): biochemical pActivity 6.03
